Organism: Homo sapiens
Source: Enrichr library Rare Diseases AutoRIF ARCHS4 Predictions
Set type: genes associated with a disease
Resource: https://amp.pharm.mssm.edu/geneshot/

Genes (200):
ABCA7, ABCC1, ACIN1, ACTR2, ADAM8, ADAR, ADCY7, ADGRE2, ADGRE5, AKNA, AOAH, AP5B1, APBB1IP, APOBR, ARAP1, ARHGAP27, ARHGAP30, ARHGAP4, ARHGAP45, ARHGEF1, ARHGEF2, ARRB2, ATP2A3, BCL3, BTK,
C11orf21, CD53, CFP, CHST11, CLASRP, CMTR1, CNPY3, CORO1A, CSF2RB, CSK, CSNK1G2, CTDP1, CTDSP1, CTSS, CYBA, CYTH1, CYTH4, DCAF15, DENND4B, DIAPH1, DNM2, DOCK2, DOCK8, DOK3, EFHD2,
EHBP1L1, EHD1, ELF4, ELL, EMILIN2, EML3, FBRS, FERMT3, FGR, FMNL1, GAK, GATAD2A, GMIP, GNA15, GNAI2, GPSM3, GRAMD1A, GRK2, GRK6, GRN, HCK, HCLS1, HLA-A, HLA-B, HLA-E,
IKZF1, IL10RA, IL17RA, INPP5D, IRAK3, IRF5, ISY1-RAB43, ITGAX, KDM2A, KLF13, KLF16, LAPTM5, LCP1, LCP2, LGALS9, LILRB2, LILRB3, LITAF, LRCH4, LSP1, LYN, MAN2B1, MAPKAPK2, MCL1, MGAT1,
MPEG1, MSN, MYD88, MYO1F, MYO1G, MYO9B, NADK, NBEAL2, NCF1, NCF1B, NCF2, NCF4, NCKAP1L, NFKB2, NINJ1, NLRC5, NOD2, NRROS, NUP210, OGFR, OSCAR, PARP10, PARVG, PBX2, PIK3AP1,
PIK3CD, PIK3R5, PILRA, PLCB2, PLEKHO1, PLEKHO2, PPP1R18, PPP6R1, PRKCD, PRMT2IP, PTK2B, PTPN6, RAB35, RAC2, RAPGEF1, RASGRP2, RASSF5, RELB, RELT, REXO1, RHOG, RIN3, RNF19B, RP11-488L18.4, RPS6KA1,
SBNO2, SEPTIN9, SF1, SH3BP1, SHKBP1, SIGLEC9, SIPA1, SLC15A3, SMAP2, SPI1, SPN, STAT5A, STAT5B, STAT6, STK40, STX11, STXBP2, SUN2, SYK, TAP1, TBXAS1, TCIRG1, TGFB1, THEMIS2, TLN1,
TLR2, TLR8, TMC6, TNFAIP2, TNFRSF14, TNFRSF1B, TNIP1, TRAPPC10, TRAPPC14, TRIM25, TTC7A, TYK2, TYMP, UNC13D, UNC93B1, UPF1, VASP, VAV1, VSIR, WAS, WDR81, WIPF1, ZC3H12A, ZNF592, ZNF710

Gene set: Acute erythroleukemia
